# ubiquitin-like protein ligase activity

Organism: Dictyostelium discoideum
Source: Gene Ontology annotations
Aspect: molecular function
Evidence codes: IBA biological aspect of ancestor

Catalysis of the transfer of a ubiquitin-like protein (ULP) to a substrate protein via the reaction X-ULP + S = X + S-ULP, where X is either an E2 or E3 enzyme, the X-ULP linkage is a thioester bond, and the S-ULP linkage is an isopeptide bond between the C-terminal glycine of ULP and the epsilon-amino group of lysine residues in the substrate.

Genes annotated directly (1):
- DDB_G0285989 (hypothetical protein): enables, IBA

Further genes annotated to more specific terms (107):
- anapc10 (anaphase promoting complex subunit 10)
- DDB_G0275171 (hypothetical protein)
- DDB_G0267718 (hypothetical protein)
- ppil2 (Ubox domain-containing protein)
- DDB_G0280457 (hypothetical protein)
- tipD (autophagy protein 16)
- DDB_G0270130 (hypothetical protein)
- rad18 (C3HC4-type zinc finger-containing protein)
- atg5 (autophagy protein 5)
- rnf10 (RING zinc finger-containing protein)
- DDB_G0271956 (IBR zinc finger-containing protein)
- DDB_G0276527 (CAMKL family protein kinase)
- DDB_G0288453 (hypothetical protein)
- DDB_G0281777 (hypothetical protein)
- anapc11 (anaphase promoting complex subunit 11)
- DDB_G0284853 (B-box zinc finger-containing protein)
- cnrK (RING zinc finger-containing protein)
- DDB_G0281657 (hypothetical protein)
- DDB_G0292128 (hypothetical protein)
- DDB_G0270432 (hypothetical protein)
- mip1-2 (MEK1 interacting protein 1)
- DDB_G0285763 (hypothetical protein)
- DDB_G0288683 (hypothetical protein)
- ubr7 (ubiquitin protein ligase E3 component n-recognin 7)
- DDB_G0287221 (armadillo repeat-containing protein)
- DDB_G0280007 (hypothetical protein)
- pex2 (RING zinc finger-containing protein)
- DDB_G0292642 (hypothetical protein)
- DDB_G0289043 (hypothetical protein)
- pex10 (RING zinc finger-containing protein)
- DDB_G0286289 (hypothetical protein)
- DDB_G0276047 (hypothetical protein)
- DDB_G0287799 (RING zinc finger-containing protein)
- DDB_G0291011 (hypothetical protein)
- DDB_G0283475 (hypothetical protein)
- DDB_G0291612 (hypothetical protein)
- DDB_G0280603 (hypothetical protein)
- DDB_G0282391 (hypothetical protein)
- wdr24 (WD40 repeat-containing protein)
- DDB_G0286931 (hypothetical protein)
- DDB_G0279263 (hypothetical protein)
- DDB_G0276809 (hypothetical protein)
- rnf160 (RING zinc finger-containing protein)
- DDB_G0269498 (hypothetical protein)
- DDB_G0281929 (hypothetical protein)
- amfr (hypothetical protein)
- DDB_G0293132 (hypothetical protein)
- mip1-1 (MEK1 interacting protein 1)
- DDB_G0275581 (hypothetical protein)
- DDB_G0273381 (hypothetical protein)
- DDB_G0285987 (hypothetical protein)
- DDB_G0283983 (filamin/ABP280 repeat-containing protein)
- DDB_G0268546 (hypothetical protein)
- DDB_G0277053 (hypothetical protein)
- rbrA (C3HC4-type zinc finger-containing protein)
- ube3a (ubiquitin-protein ligase E3A)
- DDB_G0290971 (hypothetical protein)
- DDB_G0269704 (hypothetical protein)
- nosA (U box domain-containing protein)
- DDB_G0283425 (hypothetical protein)
- DDB_G0285063 (hypothetical protein)
- DDB_G0283667 (hypothetical protein)
- DDB_G0288473 (hypothetical protein)
- DDB_G0278859 (hypothetical protein)
- DDB_G0277577 (hypothetical protein)
- nosip (hypothetical protein)
- DDB_G0284325 (hypothetical protein)
- DDB_G0292744 (hypothetical protein)
- DDB_G0281183 (RING zinc finger-containing protein)
- DDB_G0283893 (hypothetical protein)
- DDB_G0281595 (hypothetical protein)
- DDB_G0283939 (hypothetical protein)
- DDB_G0278979 (hypothetical protein)
- DDB_G0270200 (hypothetical protein)
- DDB_G0278981 (TRIAD1 protein)
- DDB_G0287847 (hypothetical protein)
- atg12 (autophagy protein 12)
- DDB_G0288093 (RING zinc finger-containing protein)
- DDB_G0285705 (RING zinc finger-containing protein)
- DDB_G0279589 (hypothetical protein)
- DDB_G0282479 (hypothetical protein)
- DDB_G0275145 (hypothetical protein)
- DDB_G0287859 (Zinc finger, N-recognin domain-containing protein)
- DDB_G0278761 (NF-X1-type zinc finger-containing protein)
- rbx1 (hypothetical protein)
- DDB_G0281181 (hypothetical protein)
- maea (CT11-RanBPM domain-containing protein)
- DDB_G0279003 (hypothetical protein)
- DDB_G0274829 (hypothetical protein)
- DDB_G0273643 (hypothetical protein)
- cblA-1 (EF-hand-like domain-containing protein)
- DDB_G0282185 (RING zinc finger-containing protein)
- DDB_G0270568 (hypothetical protein)
- DDB_G0282947 (hypothetical protein)
- DDB_G0285333 (hypothetical protein)
- prp19 (WD40 repeat-containing protein)
- DDB_G0281679 (RING zinc finger-containing protein)
- bre1 (RING zinc finger-containing protein)
- DDB_G0279231 (hypothetical protein)
- DDB_G0280089 (hypothetical protein)
- DDB_G0289341 (hypothetical protein)
- cblA-2 (EF-hand-like domain-containing protein)
- DDB_G0272202 (C2H2-type zinc finger-containing protein)
- DDB_G0274743 (MIZ-type zinc finger-containing protein)
- DDB_G0278501 (hypothetical protein)
- DDB_G0276793 (hypothetical protein)
- DDB_G0287171 (C3HC4-type zinc finger-containing protein)

Identifier: GO:0061659
Synonyms: small conjugating protein ligase activity
Parent terms: is a ubiquitin-like protein transferase activity
Child terms with annotated genes: Atg8-family ligase activity (3); ubiquitin protein ligase activity (100); SUMO ligase activity (3); UFM1 ligase activity (1)
